Organism: Homo sapiens
Source: miEAA, NPInter mature

microRNAs (11):
- hsa-miR-29c-3p
- hsa-miR-744-3p
- hsa-miR-29a-3p
- hsa-miR-362-5p
- hsa-miR-4770
- hsa-miR-365a-3p
- hsa-miR-219a-5p
- hsa-miR-6088
- hsa-miR-143-3p
- hsa-miR-29b-2-5p
- hsa-miR-365b-3p

microRNA set: SLC37A1
